Organism: Homo sapiens
Source: ChEA3 tissue library, urinary
Content: genes co-expressed with the factor in samples of this tissue

Co-expressed genes (300):
DDHD1, POU5F2, B4GALNT2, SZT2, ERVW-1, ADAM32, FRK, RP11-453N18.1, NXNL2, ZNF480, ADGB, INTU, RP11-484L7.2, ZNF493, ALPK1, NOPCHAP1, IGFL4, PGBD2, TECRL, CYB5R4, FNTA, LCLAT1, ZNF37A, EFCAB3, KYNU,
CCDC169, SPATA6L, TPH2, POC1B, ZNF280D, PUS7L, AKR1B15, ZNF562, ATP9B, TRAPPC3L, EFHC1, ZC3H11D, CFAP69, TMC2, PRDM7, FSIP2, VPS13B, TEX9, ZNF780A, CCDC83, SCART1, LHFPL5, FAM241A, FBXO15, TRIM4,
ALG11, HLA-DQA1, CCDC125, ANKRD20A19P, CCDC144A, ZNF471, FAM228B, REL, RPAP2, AC073333.1, BCAS3, ZDHHC15, RP11-124L9.2, RP11-47I22.4, SHISA9, MTRFR, RP1-76C18.1, AL023806.1, ODF2L, ZNF37BP, AC000367.1, RNASEL, FGF13, AP002962.1, NFX1,
APOL4, LCN15, SPTLC3, SHC4, SLFN12L, USP15, RP11-749H20.3, ZSCAN30, GSTO2, ASTN2, TET2, DYNAP, ZNF670-ZNF695, GCSAML, SRD5A1, UGGT2, EPPIN, UNC80, ZNF519, ZNF571, INO80C, PFN1P2, KPNA5, CYP3A5, TFPI,
AC009060.1, TCAF2, CCDC122, CTD-2554C21.2, KIAA1328, SLC22A25, C4BPB, STK33, EFCAB6, ZNF736, ZNF611, MIPOL1, CCDC30, CCDC90B, TBCK, ARHGAP15, CYP46A1, RABGAP1L, GADL1, NAPG, POFUT3, ACSF3, KCNV1, ABCA9, FER,
NEGR1, NPAP1, NF1, TTC34, LPP, BAZ2B, WDPCP, TPM3P9, AMN1, KIAA0825, SFT2D2, NEDD4, RP11-705C15.2, SPATA31G1, LINS1, SERPINA10, TPRXL, AC008072.1, OMG, CHRM5, CTD-2311M21.2, RP11-1023L17.1, ZNF292, POLR2J2, KMT2C,
RP11-536C10.3, RAD51B, SMG1, SMG1P1, PPIP5K2, SPDYE10, RP11-455G16.1, ZNF717, ADAMTSL3, DLEU1, EFCAB5, DNAJC10, AL136097.1, USP34, CAPS2, ANKMY1, CLN5, VPS13C, RP11-9J18.1, SMG1P3, TEX35, KLF8, SULT1B1, GOLGA2P5, SIDT1,
HLA-L, ZBTB37, SPG11, ARID1B, RDH16, MBD5, RP11-15J10.8, ZNF585A, IQCF3, MYORG, AAK1, CFLAR, CYB5R5, DELEC1, ZNF81, KLRD1, MON2, SPDYE16, PDE6A, TMEM212, RP11-176H8.1, ZNF224, ASCC1, CSPG4P12, ABCC9,
RP11-420A21.1, CLASP2, MCTP2, SCAF11, RP11-124L9.1, RUFY2, OLA1P3, PATE4, HTRA4, CRACR2A, VPS13D, LIMD1, STK31, FAM47E, MYLK3, CCSER1, ZPBP2, RP11-619A10.1, ASB3, ZNF808, ZNF91, ZNF333, CHP2, UTS2B, ZNF429,
TTC7B, RSPRY1, VNN3P, RP11-188C12.2, RP11-646I6.3, XAF1, KRABD5, FRYL, VPS8, ZNF441, ZNF799, GVQW1, THADA, RP11-351O1.4, ACP6, INTS6, TMEM182, POTEC, PRDM5, RP11-454F8.2, GALR1, USP33, CDKL5, WHAMMP3, ATP10B,
AP000769.1, RPL3L, STK3, PARP15, HTN1, ACOT11, PEAK1, RGPD5, NOTCH2NLA, ZNF528, NBPF9, ZFP14, ZNF440, GDAP2, ZNF708, ZNF44, RASEF, BLTP1, MRTFB, PGAP1, PCDHA4, NAALADL2, TBC1D32, ARID2, CHD9,
GS1-124K5.2, ERCC6, NADSYN1, REV3L, BIRC6, MCM9, ZFYVE26, C12orf76, ESR2, ASB4, NAIP, RP11-22B10.3, TRIM66, ZNF621, RP11-274B21.1, TTC6, SNX18P3, FBXL4, CCDC144BP, HTN3, ZNF846, ACTR3C, ZNF442, CMSS1, KIAA2012

Transcription factor: TIGD1 (tigger transposable element derived 1)
